Leukemia inhibitory factor receptor (LIFR)
Therapeutic Target Database, clinical trial target

Gene: LIFR
Synonyms: LIF-R; LIF receptor; CD118
Class: Cytokine receptor
Function: May have a common pathway with IL6ST. The soluble form inhibits the biological activity of LIF by blocking its binding to receptors on target cells. Signal-transducing molecule.

Drugs by highest clinical status
Phase 1/2: Emfilermin (inhibitor)
